negative regulation of cell cycle process
Mus musculus, miEAA, miRPathDB GO Biological process mature

microRNAs (3):
mmu-miR-1a-3p, mmu-miR-206-3p, mmu-miR-222-3p
